Transcription factor: MAFG (MAF bZIP transcription factor G)
Species: Homo sapiens
Database: ChEA3 tissue library, urinary
Content: genes co-expressed with the factor in samples of this tissue

Co-expressed genes (300):
NFKB2, RELB, RCE1, SQSTM1, ARFGAP1, GMEB2, HGS, STX1A, TMEM259, CRTC2, G6PD, CLASRP, ADM5, CARD19, WHRN, STARD3, RHBDF1, SIRT7, SIRT6, LIMK1, SBNO2, ZSWIM4, DAPK3, SPACDR, GPR3,
CLCF1, RHBDL1, REXO1, NUMBL, TFE3, RBCK1, PBX4, FHOD1, HSPA5, MAP2K7, TMEM86B, INAFM1, CEBPB, USP36, ZYX, CDK11B, NLGN2, MIIP, PDLIM7, ASIC3, DCAF15, TPRA1, SPATA2, GNB3, DMPK,
GIT1, DDX27, RP4-669L17.8, QSOX2, MGAT4B, RARA, CBARP, CBX8, CDK11A, RELA, DMWD, MED25, P4HB, MAP3K14, TKT, RFX1, NTN5, ZFYVE27, ACHE, TRAPPC14, PVR, ADCK5, TBC1D25, CTC-281F24.5, JMJD6,
FBXL6, AGER, DNAJB11, ZNF335, SNAPC4, TXNRD1, TRIM3, UBALD1, SLC75A1, DAGLB, KLF16, NCKAP5L, SEC61A1, SCX, MTSS2, ZNF668, PPP6R1, HSF1, ULK1, DDA1, FPGS, CSNK1G2, OSBPL7, DNM1, LEMD2,
NPDC1, BICRA, DDIT3, CSNK1D, PLK3, GS1-393G12.13, GDPD5, LCAT, RELT, PLOD3, NDOR1, ANKRD52, PIAS4, SRF, AUP1, SLC66A1, ATXN7L2, CC2D1A, SMOX, HM13, TOR4A, ZNF579, ZBTB17, CDK9, SH3GL1,
OGFR, PNKP, SLC52A2, TRIM46, AC093838.4, SUPT5H, DXO, EGFL8, KMT5C, ACD, LMF2, TCAP, TRAF4, RTN4R, PRSS53, ARHGAP39, IKBKG, RP11-274B21.4, NAB2, TNFSF9, PLEKHM2, PRKRIP1, AC005776.1, THOC6, ARID5A,
HKDC1, LAG3, PXDC1, SLC38A12, LRCH4, GAPDHP45, ABCD1, ADRM1, CHRNA10, FAM219A, TAF6, C1orf159, IER5L, TPD52L2, SAP30BP, TESK1, MAST2, QPCTL, BCL3, DOT1L, CABLES2, WASH7P, LL0XNC01-240C2.1, CLDN15, FAM229A,
CALR, SLC38A7, PIDD1, DRD4, PDIA4, AXIN1, MAP7D1, BCL7B, GDF15, SSBP4, CHPF2, BRD4, GBA1LP, ROM1, YTHDF1, KCTD5, LIF, SLC35A2, YJEFN3, ERF, RHBDF2, PRKCSH, AP5Z1, ANKRD13B, RP11-435I10.3,
YKT6, ZNF653, GRIN3B, SLC25A22, UPF3AP3, CLIP2, CDC37, SLC39A1, PRKCG, SNX8, CPNE7, MEF2B, TMEM132A, SLC35H1, R3HDM4, GPR137, MPP3, PPRC1, AC243687.1, CHTF18, AP2A1, ZNF865, KLHL17, ZDHHC18, GDI1,
MIDN, ANKRD11, PHETA1, ZDHHC8, RPL13AP20, LOC440461, TRIB3, PPP1R18, STRN4, B3GAT3, CACNB1, DLG4, JOSD1, LSM14B, TNIP2, SHKBP1, HDAC10, IFRD1, ITGA3, GLI4, SRXN1, RNF44, ATP13A1, IZUMO4, SLC16A3,
AMPD2, PIP5K1C, OSGIN1, AKT1S1, CACTIN, GNA12, ORAI1, RP13-608F4.5, SLC4A2, FADS3, PPP1R15A, RHEBL1, SRRT, TTC9B, TMEM44, SPINDOC, RP11-274B21.3, MED15, NCLN, IL23A, C7orf57, CNTROB, BBC3, CD276, PIM3,
TSSK6, OTUD5, EGLN2, SART1, UBE2Z, ATG9A, CATSPER1, FAM193B, FAM53A, RGS20, CEACAM19, USP42, FGF17, ZNF787, ASXL1, COLGALT1, GNB2, NACC1, KLC2, DPP9, GET4, MGAT5B, TTYH3, CCDC85B, ATG4B
